MGRN1 (Homo sapiens): relations recorded in curated interaction databases

MGRN1 interacts with ALPG (BioGRID) [PMID 33961781]; ALPP (BioGRID) [PMID 33961781]; AMFR (BioGRID) [PMID 26743086, 30230921]; ANKRD46 (IntAct/BioGRID) [PMID 28514442, 33961781, 35271311]; AP1M2 (BioGRID) [PMID 33961781]; APBB1 (BioGRID) [PMID 25342469]; APEX1 (BioGRID) [PMID 28986522]; ARRB1 (BioGRID) [PMID 28947386]; ARRB2 (BioGRID) [PMID 28947386]; ATP1B4 (BioGRID) [PMID 26186194, 33961781]; ATRN (IntAct/BioGRID) [PMID 28514442, 33961781]; ATXN3 (BioGRID) [PMID 24769000]; BTNL2 (BioGRID) [PMID 33961781]; BTNL8 (IntAct/BioGRID) [PMID 26186194, 28514442, 33961781]; C9orf40 (IntAct/BioGRID) [PMID 28514442, 33961781]; CALM1 (BioGRID) [PMID 30230921]; CALM2 (BioGRID) [PMID 30230921]; CALM3 (BioGRID) [PMID 30230921]; CANT1 (BioGRID) [PMID 33961781]; CANX (BioGRID) [PMID 35271311]; CBLN4 (BioGRID) [PMID 33961781]; CD81 (IntAct) [PMID 32900848]; CLEC16A (BioGRID) [PMID 36538041]; CUL3 (BioGRID) [PMID 35563538]; DEFB109B (BioGRID) [PMID 33961781].
MGRN1 interacts with DUSP6 (BioGRID) [PMID 27432908]; EDN3 (BioGRID) [PMID 33961781]; EGLN3 (BioGRID) [PMID 26972000]; ELAVL1 (BioGRID) [PMID 19322201]; ELSPBP1 (BioGRID) [PMID 33961781]; FBXO2 (BioGRID) [PMID 33961781]; FBXO6 (BioGRID) [PMID 22268729]; GPAT2 (BioGRID) [PMID 33961781]; HLA-DRA (BioGRID) [PMID 33961781]; HLA-G (BioGRID) [PMID 33961781]; HNRNPL (BioGRID) [PMID 28611215]; HSDL1 (IntAct/BioGRID) [PMID 28514442]; HSPA4 (BioGRID) [PMID 23756845]; HTT (BioGRID) [PMID 24769000]; IGFL3 (BioGRID) [PMID 33961781]; INTS7 (IntAct/BioGRID) [PMID 28514442, 33961781]; ITCH (BioGRID) [PMID 23253940]; LGALS1 (BioGRID) [PMID 33961781]; LY6H (BioGRID) [PMID 33961781]; MC1R (BioGRID) [PMID 19737927, 21862608, 28947386]; MC2R (BioGRID) [PMID 21862608]; MC4R (BioGRID) [PMID 19737927]; MEGF8 (IntAct/BioGRID) [PMID 28514442, 33961781]; MFN1 (BioGRID) [PMID 27713096]; MRAP (BioGRID) [PMID 21862608].
MGRN1 interacts with NEDD4 (BioGRID) [PMID 23253940]; NMT1 (BioGRID) [PMID 33961781]; NMT2 (BioGRID) [PMID 33961781]; PATE1 (BioGRID) [PMID 33961781]; PDCD2 (IntAct/BioGRID) [PMID 28514442, 33961781]; PRG3 (BioGRID) [PMID 33961781]; PSG1 (BioGRID) [PMID 33961781]; PSG3 (BioGRID) [PMID 33961781]; PSG8 (IntAct/BioGRID) [PMID 28514442, 33961781]; PTCH1 (BioGRID) [PMID 33961781]; PTGES2 (BioGRID) [PMID 33961781]; PTPRK (BioGRID) [PMID 26186194, 33961781]; SDF2L1 (BioGRID) [PMID 33961781]; SFTPC (BioGRID) [PMID 33961781]; SIRPD (BioGRID) [PMID 33961781]; SLURP1 (BioGRID) [PMID 33961781]; SMPD1 (BioGRID) [PMID 33961781]; TAFA4 (IntAct/BioGRID) [PMID 28514442]; TAFAZZIN (BioGRID) [PMID 26186194, 33961781]; TGOLN2 (BioGRID) [PMID 35696571]; TIMM29 (IntAct/BioGRID) [PMID 28514442, 33961781]; TMEM106A (BioGRID) [PMID 33961781]; TMPRSS4 (BioGRID) [PMID 34709727]; TRIM67 (BioGRID) [PMID 36215168]; TRIM74 (IntAct/BioGRID) [PMID 22493164].
MGRN1 interacts with TSG101 (IntAct/BioGRID) [PMID 17229889, 19549727, 19703557, 25416956, 37219487]; TUBA4A (BioGRID) [PMID 24556679]; UBE2D1 (IntAct/BioGRID) [PMID 17229889, 19549727]; UBE2D2 (IntAct/BioGRID) [PMID 19549727]; UBE2D3 (IntAct/BioGRID) [PMID 19549727]; UBE2D4 (IntAct/BioGRID) [PMID 19549727]; UBE2E1 (IntAct/BioGRID) [PMID 19549727]; UBE2G2 (IntAct/BioGRID) [PMID 19690564]; UBE2I (IntAct/BioGRID) [PMID 19549727]; UBE2J2 (BioGRID) [PMID 19549727]; UBE2Q2 (IntAct) [PMID 19549727]; UBE2T (IntAct/BioGRID) [PMID 19549727]; UBE2W (IntAct/BioGRID) [PMID 19549727]; UQCC1 (BioGRID) [PMID 33961781]; WNT7A (BioGRID) [PMID 33961781].